Organism: Homo sapiens
Source: Harmonizome dataset DGIdb Drug Targets 2026
Set type: drug
Association: protein-drug associations by data aggregation and curation
Measurement: association by data aggregation

Genes (10):
- GRIK2 (glutamate ionotropic receptor kainate type subunit 2)
- GRIA2 (glutamate ionotropic receptor AMPA type subunit 2)
- CHRNA4 (cholinergic receptor nicotinic alpha 4 subunit)
- CHRNA7 (cholinergic receptor nicotinic alpha 7 subunit)
- GABRA1 (gamma-aminobutyric acid type A receptor subunit alpha1)
- GABRA4 (gamma-aminobutyric acid type A receptor subunit alpha4)
- GABRA6 (gamma-aminobutyric acid type A receptor subunit alpha6)
- GABRA3 (gamma-aminobutyric acid type A receptor subunit alpha3)
- GABRA5 (gamma-aminobutyric acid type A receptor subunit alpha5)
- GABRA2 (gamma-aminobutyric acid type A receptor subunit alpha2)

Gene set: SECOBARBITAL
Link: https://dgidb.org/results?searchType=drug&searchTerms=SECOBARBITAL
